# ASB16

Organism: Homo sapiens
Source: miEAA, miRTarBase mature

microRNAs (175):
hsa-miR-4258, hsa-miR-520e-3p, hsa-miR-6751-5p, hsa-miR-4295, hsa-miR-3180-3p, hsa-miR-564, hsa-miR-1275, hsa-miR-4481, hsa-miR-4756-5p, hsa-miR-421, hsa-miR-20b-5p, hsa-miR-6134, hsa-miR-186-3p, hsa-miR-1193, hsa-miR-520d-3p, hsa-miR-4768-3p, hsa-miR-296-3p, hsa-miR-130b-3p, hsa-miR-7977, hsa-miR-7151-3p, hsa-miR-3141, hsa-miR-7150, hsa-miR-4733-5p, hsa-miR-301b-3p, hsa-miR-302c-3p,
hsa-miR-6842-5p, hsa-miR-520g-3p, hsa-miR-526b-3p, hsa-miR-1321, hsa-miR-2116-3p, hsa-miR-372-3p, hsa-miR-6769a-5p, hsa-miR-4661-3p, hsa-miR-6127, hsa-miR-6803-5p, hsa-miR-6133, hsa-miR-498-5p, hsa-miR-589-3p, hsa-miR-552-3p, hsa-miR-26a-1-3p, hsa-miR-7109-5p, hsa-miR-7107-5p, hsa-miR-183-5p, hsa-miR-4726-5p, hsa-miR-4286, hsa-miR-3196, hsa-miR-3666, hsa-miR-6814-5p, hsa-miR-5089-5p, hsa-miR-5589-3p,
hsa-miR-370-5p, hsa-miR-106b-5p, hsa-miR-6506-5p, hsa-miR-3119, hsa-miR-3916, hsa-miR-6881-5p, hsa-miR-4319, hsa-miR-4739, hsa-miR-622, hsa-miR-6743-5p, hsa-miR-4736, hsa-miR-1224-3p, hsa-miR-3197, hsa-miR-652-5p, hsa-miR-6789-5p, hsa-miR-4279, hsa-miR-6747-3p, hsa-miR-6835-5p, hsa-miR-3662, hsa-miR-4264, hsa-miR-519d-3p, hsa-miR-6129, hsa-miR-4713-5p, hsa-miR-6749-3p, hsa-miR-7110-5p,
hsa-miR-92a-1-5p, hsa-miR-552-5p, hsa-miR-26a-2-3p, hsa-miR-1234-3p, hsa-miR-4698, hsa-miR-7159-3p, hsa-miR-3184-3p, hsa-miR-520h, hsa-miR-6813-5p, hsa-miR-627-3p, hsa-miR-373-3p, hsa-miR-3180, hsa-miR-1207-5p, hsa-miR-3714, hsa-miR-6799-5p, hsa-miR-130a-3p, hsa-miR-934, hsa-miR-4731-5p, hsa-miR-514b-5p, hsa-miR-7108-3p, hsa-miR-4722-3p, hsa-miR-4482-3p, hsa-miR-301a-3p, hsa-miR-6130, hsa-miR-3689d,
hsa-miR-1199-3p, hsa-miR-4758-5p, hsa-miR-3942-3p, hsa-miR-6732-3p, hsa-miR-6816-5p, hsa-miR-562, hsa-miR-532-3p, hsa-miR-6829-3p, hsa-miR-5589-5p, hsa-miR-3618, hsa-miR-4473, hsa-miR-4745-5p, hsa-miR-6508-3p, hsa-miR-3974, hsa-miR-138-1-3p, hsa-miR-4722-5p, hsa-miR-20a-5p, hsa-miR-6504-3p, hsa-miR-302e, hsa-miR-6789-3p, hsa-miR-541-3p, hsa-miR-93-5p, hsa-miR-4688, hsa-miR-7112-5p, hsa-miR-17-5p,
hsa-miR-555, hsa-miR-6778-3p, hsa-miR-3138, hsa-miR-6085, hsa-miR-6823-5p, hsa-miR-125a-5p, hsa-miR-3646, hsa-miR-298, hsa-miR-302a-3p, hsa-miR-4446-5p, hsa-miR-6847-5p, hsa-miR-5571-5p, hsa-miR-4640-5p, hsa-miR-3934-5p, hsa-miR-92a-2-5p, hsa-miR-6859-5p, hsa-miR-520b-3p, hsa-miR-6873-5p, hsa-miR-302b-3p, hsa-miR-3679-3p, hsa-miR-520a-3p, hsa-miR-2355-5p, hsa-miR-4671-3p, hsa-miR-3125, hsa-miR-6752-5p,
hsa-miR-6727-3p, hsa-miR-1238-5p, hsa-miR-619-5p, hsa-miR-1976, hsa-miR-125b-5p, hsa-miR-6851-5p, hsa-miR-4510, hsa-miR-4438, hsa-miR-6769b-5p, hsa-miR-6731-3p, hsa-miR-1910-3p, hsa-miR-4763-3p, hsa-miR-302d-3p, hsa-miR-6791-3p, hsa-miR-512-3p, hsa-miR-106a-5p, hsa-miR-454-3p, hsa-miR-150-5p, hsa-miR-6511a-5p, hsa-miR-2467-3p, hsa-miR-654-5p, hsa-miR-4665-5p, hsa-miR-520c-3p, hsa-miR-4709-5p, hsa-miR-513c-5p
